# Parkinson's disease 6

Organism: Rattus norvegicus
Source: Rat Genome Database disease ontology annotations
Evidence codes: ISO sequence orthology; ISS sequence or structural similarity

An early-onset Parkinson's disease that has material basis in mutations in the PINK1 gene on chromosome 1p36.12.

Genes annotated directly (5):
- mt-Nd5 (NADH dehydrogenase 5, mitochondrial): ISO from ClinVar
- mt-Nd6 (NADH dehydrogenase 6, mitochondrial): ISO from ClinVar PMID:21457906
- Mtfp1 (mitochondrial fission process 1): ISO PMID:19492057
- Park7 (Parkinsonism associated deglycase): ISO from ClinVar
- Pink1 (PTEN induced kinase 1): ISO from OMIM; ISO from ClinVar PMID:15087508; ISO from CTD PMID:19048950; 1 more

Identifier: DOID:0060369
Synonyms: autosomal recessive early-onset Parkinson's disease 6; autosomal recessive early-onset Parkinson disease 6; early-onset Parkinson disease 6; PARK6; Parkinson disease 6; PINK1-related parkinsonism
Parent terms: is a autosomal recessive disease; is a early-onset Parkinson's disease; is a digenic disease
